Disease: peroxisome biogenesis disorder due to PEX7 defect
Species: Homo sapiens
Database: GenCC gene-disease validity submissions
Identifier: MONDO:0100272

Genes (1):
- PEX7 (peroxisomal biogenesis factor 7): definitive (autosomal recessive, Natera)
